nuclear type mitochondrial complex I deficiency 11
Rattus norvegicus, Rat Genome Database disease ontology annotations

A nuclear type mitochondrial complex I deficiency that has material basis in homozygous or compound heterozygous mutation in the NDUFAF1 gene on chromosome 15q15.1.

Identifier: DOID:0112089
Synonyms: MC1DN11; NDUFAF1-related condition
Parent terms: is a autosomal recessive disease; is a nuclear type mitochondrial complex I deficiency
Evidence codes: ISO sequence orthology

Genes annotated directly (1):
- Ndufaf1 (NADH:ubiquinone oxidoreductase complex assembly factor 1): ISO from OMIM; ISO from ClinVar PMID:17557076
